Organism: Mus musculus
Source: miEAA, GO Annotations indirect mature

microRNAs (51):
- mmu-let-7b-5p
- mmu-miR-10a-5p
- mmu-miR-10b-5p
- mmu-miR-1195
- mmu-miR-1199-5p
- mmu-miR-124-3p
- mmu-miR-129-5p
- mmu-miR-136-5p
- mmu-miR-139-5p
- mmu-miR-17-5p
- mmu-miR-181a-5p
- mmu-miR-186-5p
- mmu-miR-1930-5p
- mmu-miR-1933-3p
- mmu-miR-1946a
- mmu-miR-1946b
- mmu-miR-1950
- mmu-miR-19b-3p
- mmu-miR-24-3p
- mmu-miR-26a-5p
- mmu-miR-298-5p
- mmu-miR-3059-5p
- mmu-miR-3064-5p
- mmu-miR-3066-5p
- mmu-miR-3082-5p
- mmu-miR-3085-3p
- mmu-miR-3089-5p
- mmu-miR-3102-3p
- mmu-miR-324-3p
- mmu-miR-337-3p
- mmu-miR-339-5p
- mmu-miR-363-5p
- mmu-miR-370-3p
- mmu-miR-434-3p
- mmu-miR-448-5p
- mmu-miR-453
- mmu-miR-467f
- mmu-miR-470-5p
- mmu-miR-546
- mmu-miR-547-3p
- mmu-miR-665-3p
- mmu-miR-669m-3p
- mmu-miR-686
- mmu-miR-690
- mmu-miR-691
- mmu-miR-706
- mmu-miR-709
- mmu-miR-759
- mmu-miR-7b-5p
- mmu-miR-804
- mmu-miR-876-5p

microRNA set: intraciliary transport (GO:0042073)
